Transcription factor: BAZ2A (bromodomain adjacent to zinc finger domain 2A)
Species: Homo sapiens
Database: ChEA3, GTEx co-expression library
Content: the 300 genes whose expression follows the factor's most closely across GTEx samples

Co-expressed genes (300):
KDM2A, SNRNP200, SF1, SZT2, BRD2, PHF8, ASXL1, LMBR1L, ARID2, PROSER3, UVSSA, QRICH1, SETDB1, ZMYM2, HNRNPH1, MDC1, MSH5, PDZD11, ATXN2L, ANKHD1, CDK12, ILF3, ACIN1, IST1, MOCS2,
GIGYF1, MOV10, PRPF8, TTC1, KMT2D, SCAF4, CNTROB, SETX, SECISBP2, NFRKB, TPR, PFDN1, COPS7A, EP300, PPP4R3A, SRSF11, BRWD3, MBD1, TAF13, EHMT1, KDM5A, PCNX3, PAN3, UBAP2L, NKTR,
NDUFB8, ZNF207, LRCH4, DHX16, ZFC3H1, WDR90, CNTRL, SRRT, ANAPC2, GPBP1L1, PCBP2, SF3B1, LENG8, UBE2L3, NIPBL, PRRC2C, DCTN6, ANKLE2, EMC4, CNOT1, DIDO1, BRPF1, FAM76B, CNOT3, CHD2,
SF3A1, EDC4, VBP1, CRAMP1, ARMC1, NEDD8, SRRM2, HPF1, ZSWIM8, CMTR1, SETD1A, MBTD1, UBR4, ZNF736, HNRNPL, DDX39B, EP400, UPF1, SRCAP, POLG2, PIN4, GON4L, NFATC2IP, PABPC1, EWSR1,
TMEM242, ZNF525, GTF2H5, ATP6V1E1, SNRNP25, WSB2, RBM5, TMEM259, SF3B2, ZNF271P, AKAP17A, CPSF1, UBE2V2, ARID1A, SF3A2, STK11IP, BRD1, CRIPT, BRMS1L, GAK, XAB2, NGRN, TRRAP, FDX2, HNRNPA3,
USP42, FAM193B, ATP13A1, R3HCC1L, SIN3A, FUNDC1, COXFA4, ACYP2, GCSH, NUP98, HIGD1A, NDUFAF4, NDUFAF8, ZNF384, GADD45GIP1, TCF3, SFPQ, SELENOW, USPL1, DOT1L, COPS9, RTL8C, DCAF15, OCIAD1, TRIM28,
ZNF707, CLASRP, ARFGEF1, ZNF609, ZC3H11A, DCAF5, RBX1, UBQLN2, TMEM126B, SCRN3, FBRS, MDM4, RBM25, NABP2, KRI1, STUB1, MKKS, NDUFA5, GGA3, SMIM8, DYNLRB1, ORC2, SLIRP, PARK7, TRIM66,
NUP188, BTAF1, WDR33, CCNT1, HAUS5, ALG13, ZNF345, NDUFS5, VCF2, SETD5, ZNF771, ATP5MJ, FBXL17, POLR2K, SDHAF4, EP400P1, AKTIP, KANSL1, MICOS10, ATP5MK, NDUFC2, RNF11, NR6A1, MED12, UROS,
ZNF516, METTL3, COPS6, ANKRD46, PFN2, SUMO1, LOH12CR2, DPY30, CEP95, ANAPC13, RAB6A, SUDS3, CISD1, THOC7, PIGX, IQCB1, DIS3L2, HNRNPUL1, SPPL2B, TSR3, NUP214, TTL, RFWD3, FNBP4, DNHD1,
KNTC1, VAPB, KDM5B, ARID4B, STOML1, ATPAF1, MRPL48, SIN3B, U2AF2, SRRM1, THAP10, SMG7, RNF40, RHEB, BOLA3, XRCC3, HDDC2, COA6, ACTR10, SUPT5H, LTAP1, CCDC124, LAGE3, ZNF518A, STK36,
RRAGA, CTC1, NUP160, KDM1A, CDK13, PNN, ZNF700, UBN1, EEF1AKMT1, MTF2, ADNP2, SNAPC5, SRP9, KDM6A, NUMA1, UIMC1, AP1G1, SYMPK, MMS19, HNRNPA2B1, DNAJC19, SENP1, CREBBP, APOO, DDX39A,
SOD1, RBM39, TTC7A, TSR2, ZNF266, SPG11, TRIM33, STAU2, CENPC, DDX27, TSSK3, PPP1R3F, ERCC5, HERC5, MSRB2, GEMIN4, EID2, GTF3C2-AS1, MAP3K14-AS1, NTPCR, UQCR11, KIFBP, FBXW11, MRPS28, ANKMY1
